GO term: positive regulation of Wnt signaling pathway
Species: Gallus gallus
Database: Gene Ontology annotations
Description: Any process that activates or increases the frequency, rate or extent of Wnt signal transduction.
Identifier: GO:0030177
Synonyms: positive regulation of frizzled signaling pathway; positive regulation of frizzled signalling pathway; positive regulation of Wnt receptor signaling pathway; positive regulation of Wnt receptor signalling pathway; positive regulation of Wnt-activated signaling pathway; up regulation of frizzled signaling pathway
Parent terms: is a positive regulation of signal transduction; is a regulation of Wnt signaling pathway
Regulates: positively regulates Wnt signaling pathway
Child terms with annotated genes: positive regulation of canonical Wnt signaling pathway (62); positive regulation of non-canonical Wnt signaling pathway (4)
Aspect: biological process
Evidence codes: IBA biological aspect of ancestor; IEA electronic annotation; IMP mutant phenotype; ISS sequence or structural similarity

Genes annotated directly (4):
- CDC73 (cell division cycle 73): involved in, IEA; ISS
- WLS (wntless Wnt ligand secretion mediator): involved in, IEA; ISS PMID:16678096
- TMEM132A (transmembrane protein 132A): involved in, IBA
- FGF8 (fibroblast growth factor 8): involved in, IMP PMID:11290326

Genes annotated directly: involved in, IEA (21):
MESDC2, RSPO2, RSPO1, HSP90B1, DIXDC1, ZRANB1, LGR6, SMARCA4, RSPO3, HHEX, RSPO4, ZEB2, ATP6V0C, WISP1, ATP6V1C2, DACT1, SALL1, DISC1, TERT, KANK1, SFRP1

Genes annotated directly: involved in, IBA; IEA (5):
- ATP6AP2 (ATPase H+ transporting accessory protein 2)
- SULF1 (sulfatase 1)
- CRBN (cereblon)
- SULF2 (sulfatase 2)
- DEPDC1B (DEP domain containing 1B)

Further genes annotated to more specific terms (53):
- CSNK1G2 (casein kinase 1 gamma 2)
- UBR5 (ubiquitin protein ligase E3 component n-recognin 5)
- NEK4 (NIMA related kinase 4)
- ILK (integrin linked kinase)
- PPM1B (protein phosphatase, Mg2+/Mn2+ dependent 1B)
- TMEM9 (transmembrane protein 9)
- CSNK1E (casein kinase 1 epsilon)
- GPC2 (glypican 2)
- TMEM198 (transmembrane protein 198)
- AMER1 (APC membrane recruitment protein 1)
- ILKAP (ILK associated serine/threonine phosphatase)
- FAM53B (family with sequence similarity 53 member B)
- CSNK1G1 (casein kinase 1 gamma 1)
- BAMBI (BMP and activin membrane bound inhibitor)
- EGF (epidermal growth factor)
- TNKS (tankyrase)
- A0A8V0XY91
- GID8 (GID complex subunit 8)
- SBNO1 (strawberry notch homolog 1)
- WNT3A (Wnt family member 3A)
- SCEL (sciellin)
- DAAM2 (dishevelled associated activator of morphogenesis 2)
- DAB2 (DAB adaptor protein 2)
- GSKIP (GSK3B interacting protein)
- LRRK1 (leucine rich repeat kinase 1)
- ADGRA2 (adhesion G protein-coupled receptor A2)
- BIRC8 (baculoviral IAP repeat containing 8)
- GPC5 (glypican 5)
- WDR48 (WD repeat domain 48)
- CSNK1D (casein kinase 1 delta)
- LRRK2 (leucine rich repeat kinase 2)
- COL1A1 (collagen type I alpha 1 chain)
- UBE2B (ubiquitin conjugating enzyme E2 B)
- TNKS2 (tankyrase 2)
- GPC3 (glypican 3)
- CAPRIN2 (caprin family member 2)
- LGR5 (leucine rich repeat containing G protein-coupled receptor 5)
- SFRP2 (secreted frizzled related protein 2)
- SOX11 (SRY-box 11)
- VPS35 (VPS35 retromer complex component)
- WNK1 (WNK lysine deficient protein kinase 1)
- RNF146 (ring finger protein 146)
- USP8 (ubiquitin specific peptidase 8)
- PTK7 (protein tyrosine kinase 7 (inactive))
- LGR4 (leucine rich repeat containing G protein-coupled receptor 4)
- ADNP (activity dependent neuroprotector homeobox)
- NFKB1 (nuclear factor kappa B subunit 1)
- NKD1 (naked cuticle homolog 1)
- FZD9 (frizzled class receptor 9)
- WDR20 (WD repeat domain 20)
- USP47 (ubiquitin specific peptidase 47)
- LYPD6 (LY6/PLAUR domain containing 6)
- EGFR (epidermal growth factor receptor)
